microRNA set: Innate Immunity
Species: Homo sapiens
Database: miEAA, TAM Function precursor

microRNAs (42):
- hsa-let-7a-1
- hsa-let-7a-2
- hsa-let-7b
- hsa-let-7c
- hsa-let-7d
- hsa-let-7e
- hsa-let-7f-1
- hsa-let-7f-2
- hsa-let-7g
- hsa-mir-125b-1
- hsa-mir-125b-2
- hsa-mir-126
- hsa-mir-1270
- hsa-mir-136
- hsa-mir-142
- hsa-mir-145
- hsa-mir-146a
- hsa-mir-146b
- hsa-mir-149
- hsa-mir-155
- hsa-mir-181a-1
- hsa-mir-181a-2
- hsa-mir-181b-1
- hsa-mir-181b-2
- hsa-mir-181c
- hsa-mir-181d
- hsa-mir-202
- hsa-mir-21
- hsa-mir-223
- hsa-mir-24-1
- hsa-mir-24-2
- hsa-mir-26a-1
- hsa-mir-26a-2
- hsa-mir-29b-1
- hsa-mir-29b-2
- hsa-mir-30a
- hsa-mir-30b
- hsa-mir-410
- hsa-mir-526a-1
- hsa-mir-526a-2
- hsa-mir-650
- hsa-mir-718
